Organism: Homo sapiens
Source: Human Phenotype Ontology gene annotations

Genes in whose patients this phenotype was looked for and not seen (1):
- GRHPR (glyoxylate and hydroxypyruvate reductase): primary hyperoxaluria type 2 (OMIM:260000, 0/1)

Further genes annotated to more specific terms (74):
RRAGD, SLC34A1, TGFB1, CLDN10, CLIP2, SLC12A1, PPP2R5C, FXYD2, KCNJ10, OCRL, TMEM270, HLA-DRB1, FGF23, SLC12A3, MAGED2, METTL27, CLCNKB, TNFRSF11B, AMMECR1, EHHADH, AP2S1, CDC73, SLC34A3, FAM20A, NCF1,
INSR, EIF4H, ALPL, PIGT, ELN, PIK3C2A, TBL2, CASR, FCGR2A, CLDN19, GCM2, LIMK1, HNF1B, VPS37D, STX1A, GNA11, CLCN5, SLC22A12, MLXIPL, BSND, KCNJ5, CYP27B1, GTF2IRD1, CLCNKA, BUD23,
SLC2A9, PHEX, CYP24A1, ATP6V0A4, CFTR, GTF2I, ATP7B, KCNJ1, FKBP6, GTF2IRD2, NDUFAF6, DNAJC30, SLC2A2, PTH1R, MEN1, ADCY10, BAZ1B, CDKN2B, CDKN1B, CDKN1C, BTNL2, CLDN16, GATM, RFC2

Phenotype: Abnormality of urine calcium concentration
An abnormality of calcium concentration in the urine.
Identifier: HP:0011280
Synonyms: Abnormality of urine Ca concentration; Abnormality of urine Ca2+ concentration
Parent terms: is a Abnormal urinary electrolyte concentration
Child terms with annotated genes: Hypercalciuria (66); Hypocalciuria (11); Renal calcium wasting (3)
